Organism: Danio rerio
Source: FishEnrichr library GO Biological Process 2018
Set type: genes annotated to a Gene Ontology biological process

Genes (13):
- dis3 (DIS3 exosome endoribonuclease and 3'-5' exoribonuclease)
- dis3l (DIS3 like exosome 3'-5' exoribonuclease)
- exosc2 (exosome component 2)
- exosc3 (exosome component 3)
- exosc4 (exosome component 4)
- exosc5 (exosome component 5)
- exosc6 (exosome component 6)
- exosc7 (exosome component 7)
- exosc8 (exosome component 8)
- exosc9 (exosome component 9)
- pelo (pelota mRNA surveillance and ribosome rescue factor)
- rnaset2 (ribonuclease T2)
- tent4a (terminal nucleotidyltransferase 4A)

Set: rRNA catabolic process (GO:0016075)
